Gene set: RNA-binding protein Lupus La
Species: Homo sapiens
Database: Harmonizome dataset InterPro Predicted Protein Domain Annotations
Link: https://www.ebi.ac.uk/interpro/entry/IPR006630
Set type: protein domain
Association: protein-protein domain associations by sequence similarity to domain signatures
Measurement: association by computational motif search

Genes (7):
LARP1, LARP1B, LARP4, LARP4B, LARP6, LARP7, SSB
